GO term: extrinsic component of postsynaptic density membrane
Species: Gallus gallus
Database: Gene Ontology annotations
Description: The component of the postsynaptic density membrane consisting of gene products and protein complexes that are loosely bound to one of its surfaces, but not integrated into the hydrophobic region.
Identifier: GO:0099147
Parent terms: is a extrinsic component of postsynaptic specialization membrane; part of postsynaptic density membrane
Aspect: cellular component
Evidence codes: IEA electronic annotation

Genes annotated directly (1):
- FGF22 (fibroblast growth factor 22): is active in, IEA
